# GABAergic neuron differentiation

Organism: Danio rerio
Source: ZFIN single-gene phenotypes, by affected structure or process
Aspect: biological process

The process in which a neuroblast acquires the specialized structural and functional features of a GABAergic neuron.

Genes whose perturbation gives this phenotype (2):
- gata2a (GATA binding protein 2a): (disrupted) gata2a<um27/um27> ZDB-PUB-180418-32
- fgf16 (fibroblast growth factor 16): (disrupted) WT + MO1-fgf16 ZDB-PUB-141031-2

Further genes annotated to more specific terms (3):
atxn7 klf8 arl13b

Identifier: GO:0097154
Parent terms: is a neuron differentiation
Child terms with annotated genes: cerebellar Purkinje cell differentiation (3)
